vocalization behavior
Xenopus tropicalis, Gene Ontology annotations

The behavior in which an organism produces sounds by a mechanism involving its respiratory system.

Identifier: GO:0071625
Synonyms: vocalisation behaviour
Parent terms: is a behavior
Aspect: biological process
Evidence codes: IBA biological aspect of ancestor

Genes annotated directly (1):
- foxp2 (forkhead box P2): involved in, IBA
